# positive regulation of germinal center formation (GO:0002636)

Organism: Mus musculus
Source: miEAA, GO Annotations indirect mature

microRNAs (11):
mmu-miR-466l-5p mmu-miR-466d-5p mmu-miR-5108 mmu-miR-764-5p mmu-miR-466k mmu-miR-466m-5p mmu-miR-466h-5p mmu-miR-466i-5p mmu-miR-669m-5p mmu-miR-466n-5p mmu-miR-466j
